Dihydropyrimidine dehydrogenase deficiency
Homo sapiens, Enrichr library Rare Diseases GeneRIF ARCHS4 Predictions

Set type: genes associated with a disease
Resource: https://www.ncbi.nlm.nih.gov/gene/about-generif

Genes (200):
A1BG, A1CF, AADAC, ABCB11, ABCB4, ABCC6, ABCG5, ABCG8, ACMSD, ACOT12, ACOX2, ACSM2A, ACSM2B, ACSM5, ADH1A, ADH1C, ADH4, ADH6, AFM, AGXT, AGXT2, AKR1C4, AKR1C8, ALB, ALDH8A1,
AMBP, AMDHD1, ANG, ANGPTL3, AOX1, APCS, APOA5, APOC1, APOC2, APOC3, APOC4, APOC4-APOC2, APOF, APOH, ARG1, ASGR2, AZGP1P1, BAAT, BHMT, BHMT2, C1RL, C2, C3P1, C4BPA, C4BPB,
C5, C6, C8A, C8B, C8G, C9, CES1, CFB, CFH, CFHR1, CFHR2, CFHR3, CFHR4, CFHR5, CPB2, CPN2, CYP1A2, CYP2A6, CYP2B6, CYP2C18, CYP2C19, CYP2C8, CYP2C9, CYP2D6, CYP2E1,
CYP3A7, CYP4A11, CYP4A22, CYP4F2, CYP4F3, CYP8B1, DAO, DMGDH, DPYS, EHHADH, F11, F12, F13B, F2, F7, F9, FCN2, FETUB, FGA, FGB, FGG, FGL1, FMO3, FMO5, FTCD,
G6PC1, GBP7, GC, GCGR, GCKR, GJB1, GLYAT, GLYATL1, GLYCTK, GNMT, GYS2, HAAO, HABP2, HAL, HAO1, HAO2, HGD, HGFAC, HP, HPD, HPN, HPR, HPX, HRG, HSD17B13,
HSD17B6, IGFALS, INHBC, ITIH1, ITIH4, KLKB1, KNG1, LPA, LRG1, MASP2, MAT1A, MBL2, MST1, MTND4P20, NAT2, NR1H4, NR1I2, OIT3, ORM1, ORM2, OTC, PAH, PCK1, PGLYRP2, PIPOX,
PLG, PLGLB2, PON1, PON3, PROC, PRODH2, RBP5, RDH16, RGN, RP11-35N6.6, RP11-400G3.5, RP4-608O15.3, RP5-966M1.6, SAA4, SARDH, SDS, SEC16B, SERPINA1, SERPINA10, SERPINA4, SERPINC1, SHMT1, SLC10A1, SLC22A1, SLC22A10,
SLC22A7, SLC25A47, SLC27A2, SLC27A5, SLC28A1, SLC2A2, SLC38A3, SLCO1B1, SLCO1B3, SULT2A1, TAT, TDO2, TFR2, TMEM176A, TMPRSS6, UGT1A3, UGT1A4, UGT1A9, UGT2B10, UGT2B15, UGT2B4, UGT2B7, UROC1, VNN1, VTN
